# histone H3K4me3 reader activity

Organism: Xenopus tropicalis
Source: Gene Ontology annotations
Aspect: molecular function
Evidence codes: IBA biological aspect of ancestor

A histone reader that recognizes a histone H3 trimethylated at lysine 4.

Genes annotated directly: enables, IBA (4):
morc3 LOC105945150 LOC101730243 LOC100490513

Identifier: GO:0140002
Parent terms: is a histone H3 reader activity
